Structure: thoracic dorsal root ganglion
Species: Mus musculus
Database: Alliance of Genome Resources curated wild-type expression
Identifier: EMAPA:36677
Parent terms: is a dorsal root ganglion
Aspect: anatomical structure

Genes expressed here (14):
- Ntmt1 (N-terminal Xaa-Pro-Lys N-methyltransferase 1): (TS20, RNA in situ) PMID:39349721
- Pirt (phosphoinositide-interacting regulator of transient receptor potential channels): (TS27, RNA in situ) PMID:16139508
- Ntmt2 (N-terminal Xaa-Pro-Lys N-methyltransferase 2): (TS20, RNA in situ) PMID:39349721
- Mirc35hg (microRNA cluster 35, host gene): (TS28, knock-in reporter) PMID:23341629
- Prph (peripherin): (TS20, immunohistochemistry) PMID:9723177
- Nefm (neurofilament, medium polypeptide): (TS17, immunohistochemistry) PMID:8982156; (TS19, immunohistochemistry) PMID:8982156; 1 more
- Ngfr (nerve growth factor receptor (TNFR superfamily, member 16)): (TS17, immunohistochemistry) PMID:8982156
- Opcml (opioid binding protein/cell adhesion molecule-like): (TS20, RNA in situ) PMID:39349721
- Hoxc8 (homeobox C8): (TS20, immunohistochemistry) PMID:9723177
- Map2 (microtubule-associated protein 2): (TS20, immunohistochemistry) PMID:9723177
- Sema3b (sema domain, immunoglobulin domain (Ig), short basic domain, secreted, (semaphorin) 3B): (TS21, RNA in situ) PMID:8812066; (TS23, RNA in situ) PMID:8812066; 1 more
- Piezo2 (piezo-type mechanosensitive ion channel component 2): (TS25, immunohistochemistry) PMID:36574677
- Tubg2 (tubulin, gamma 2): (TS25, immunohistochemistry) PMID:36574677
- Uchl1 (ubiquitin carboxy-terminal hydrolase L1): (TS22, immunohistochemistry) PMID:39961470
